Phenotype: increased susceptibility to Riboviria infection
Species: Mus musculus
Database: Mouse Genome Informatics, Mammalian Phenotype annotations of single-gene genotypes
Description: increase in the likelihood that an organism will develop ill effects from infection with an RNA virus or viroid or from components of or toxins produced by a an RNA virus or viroid
Identifier: MP:0020913
Synonyms: increased susceptibility to RNA viroid infection; increased susceptibility to RNA virus infection
Parent terms: is a increased susceptibility to viral infection; is a abnormal susceptibility to Riboviria infection
Child terms with annotated genes: increased susceptibility to Picornaviridae infection (22); increased susceptibility to Togaviridae infection (3); increased susceptibility to Flaviviridae infection (8); increased susceptibility to Orthomyxoviridae infection (33); increased susceptibility to Coronaviridae infection (22); increased susceptibility to Paramyxoviridae infection (3); increased susceptibility to Riboviria infection induced morbidity/mortality (55)

Genes whose perturbation gives this phenotype (44):
- Irf4 (interferon regulatory factor 4): Irf4<tm1Mak>/Irf4<tm1Mak> PMID:8999800
- Cd70 (CD70 antigen): Cd70<tm1.1Jda>/Cd70<tm1.1Jda> PMID:23269247
- Ifi44 (interferon-induced protein 44): Ifi44<tm1b(KOMP)Wtsi>/Ifi44<tm1b(KOMP)Wtsi> PMID:32611756
- Tyk2 (tyrosine kinase 2): Tyk2<tm1Biat>/Tyk2<tm1Biat> PMID:11070173
- Lta (lymphotoxin A): Lta/Tnf<tm1Eug>/Lta/Tnf<tm1Eug> PMID:8671586
- Rab27a (RAB27A, member RAS oncogene family): Rab27a<ash>/Rab27a<ash> PMID:23160464
- Lrrc55os (leucine rich repeat containing 55, opposite strand): Lrrc55os<em1Caox>/Lrrc55os<em1Caox> PMID:31213650
- Ifnlr1 (interferon lambda receptor 1): Ifnlr1<tm1b(EUCOMM)Wtsi>/Ifnlr1<tm1b(EUCOMM)Wtsi> PMID:31462571
- Kcnj8 (potassium inwardly-rectifying channel, subfamily J, member 8): Kcnj8<sltr>/Kcnj8<sltr> PMID:16688530
- Ifnar2 (interferon (alpha and beta) receptor 2): Ifnar2<m1Btlr>/Ifnar2<m1Btlr>
- Trim41 (tripartite motif-containing 41): Trim41<tm1Caox>/Trim41<tm1Caox> PMID:33640899
- Ubl7 (ubiquitin-like 7 (bone marrow stromal cell-derived)): Ubl7<em1Fanm>/Ubl7<em1Fanm> PMID:36943869
- Dicer1 (dicer 1, ribonuclease type III): Dicer1<Gt(RRF266)Byg>/Dicer1<Gt(RRF266)Byg> PMID:17613256
- Sh2d1a (SH2 domain containing 1A): Sh2d1a<tm1Pls>/Sh2d1a<tm1Pls> PMID:11404475; Sh2d1a<tm1Cpt>/Sh2d1a<tm1Cpt> PMID:11323694; Sh2d1a<tm1Cpt>/Y PMID:11323694
- Irf8 (interferon regulatory factor 8): Irf8<tm1Hor>/Irf8<tm1Hor> PMID:8861914
- Xaf1 (XIAP associated factor 1): Xaf1<em2.1Cya>/Xaf1<em2.1Cya> PMID:37595039
- Ifit2 (interferon-induced protein with tetratricopeptide repeats 2): Ifit2<tm1.1Gcs>/Ifit2<tm1.1Gcs> PMID:22615570
- Zc3h7ait: Zc3h7ait<em1Caox>/Zc3h7ait<em1Caox> PMID:31036902
- Stx11 (syntaxin 11): Stx11<tm1.2Ics>/Stx11<tm1.2Ics> PMID:23160464
- Ddx60 (DExD/H box helicase 60): Ddx60<tm1b(EUCOMM)Wtsi>/Ddx60<tm1b(EUCOMM)Wtsi> PMID:25981042
- Ighm (immunoglobulin heavy constant mu): Ighm<tm1Fbb>/Ighm<tm1Fbb> PMID:9655395
- Ifit1 (interferon-induced protein with tetratricopeptide repeats 1): Ifit1<tm1(KOMP)Vlcg>/Ifit1<tm1(KOMP)Vlcg> PMID:21642987
- Sfn (stratifin): Sfn<tm1Mak>/Sfn<tm1Mak> PMID:21205887
- Tnf (tumor necrosis factor): Lta/Tnf<tm1Eug>/Lta/Tnf<tm1Eug> PMID:8671586
- Stat1 (signal transducer and activator of transcription 1): Stat1<tm1Rds>/Stat1<tm1Rds> PMID:8608597; Stat1<tm1Dlv>/Stat1<tm1Dlv> PMID:8608598; Stat1<tm1Rds>/Stat1<tm1Rds> PMID:11163195; 3 more
- mypy: mypy/mypy PMID:16688530
- Kdelr1 (KDEL (Lys-Asp-Glu-Leu) endoplasmic reticulum protein retention receptor 1): Kdelr1<m1Btlr>/Kdelr1<m1Btlr> PMID:26438836
- Relb (Relb proto-oncogene, NFKB subunit): Relb<tm1Brv>/Relb<tm1Brv> PMID:9164938
- Sting1 (stimulator of interferon response cGAMP interactor 1): Sting1<tm1Gnb>/Sting1<tm1Gnb> PMID:18724357
- Eif2ak2 (eukaryotic translation initiation factor 2-alpha kinase 2): Eif2ak2<tm1Jcbe>/Eif2ak2<tm1Jcbe> PMID:10933401
- Stat2 (signal transducer and activator of transcription 2): Stat2<tm1Shnd>/Stat2<tm1Shnd> PMID:11163195
- Flt3 (FMS-like tyrosine kinase 3): Flt3<m1Btlr>/Flt3<m1Btlr> PMID:16688530
- Ifngr1 (interferon gamma receptor 1): Ifngr1<tm1Agt>/Ifngr1<tm1Agt> PMID:8456301
- Prf1 (perforin 1 (pore forming protein)): Prf1<tm1Clrk>/Prf1<tm1Clrk> PMID:7526382; Prf1<tm1Clrk>/Prf1<tm1Clrk> PMID:11559824; Prf1<tm1Sdz>/Prf1<tm1Sdz> PMID:8164737; 1 more
- Ccr6 (C-C motif chemokine receptor 6): Ccr6<tm1Lira>/Ccr6<tm1Lira> PMID:10843382
- Slfn2 (schlafen 2): Slfn2<m1Btlr>/Slfn2<m1Btlr> PMID:20190759
- Serpinb9 (serine (or cysteine) peptidase inhibitor, clade B, member 9): Serpinb9<tm1Arp>/Serpinb9<tm1Arp> PMID:16618603
- Neurl3 (neuralized E3 ubiquitin protein ligase 3): Neurl3<em1Luda>/Neurl3<em1Luda> PMID:35792897
- Ifitm3 (interferon induced transmembrane protein 3): Ifitm3<tm1Masu>/Ifitm3<tm1Masu> PMID:24278312
- Mavs (mitochondrial antiviral signaling protein): Mavs<tm1Zjc>/Mavs<tm1Zjc> PMID:16713980; Mavs<tm1Zjc>/Mavs<+> PMID:16713980
- Ifnl3 (interferon lambda 3): Ifnl3<em1Mtba>/Ifnl3<em1Mtba> PMID:31462571
- Cd14 (CD14 antigen): Cd14<tm1Frm>/Cd14<tm1Frm> PMID:15895089; Cd14<hdl>/Cd14<hdl> PMID:15895089
- Ifnar1 (interferon (alpha and beta) receptor 1): Ifnar1<tm1Agt>/Ifnar1<tm1Agt> PMID:10209048; Ifnar1<m1Btlr>/Ifnar1<m1Btlr>
- Unc13d (unc-13 homolog D): Unc13d<Jinx>/Unc13d<Jinx> PMID:16688530

Further genes annotated to more specific terms (65):
- Ifng (interferon gamma)
- Ikbke (inhibitor of kappaB kinase epsilon)
- Ccr1 (C-C motif chemokine receptor 1)
- Ticam2 (TIR domain containing adaptor molecule 2)
- Dhx58 (DExH-box helicase 58)
- Trim65 (tripartite motif-containing 65)
- 1700016L21Rik (RIKEN cDNA 1700016L21 gene)
- Fasl (Fas ligand)
- Ebi3 (Epstein-Barr virus induced gene 3)
- Ppm1d (protein phosphatase 1D magnesium-dependent, delta isoform)
- Klrc1 (killer cell lectin-like receptor subfamily C, member 1)
- Mmp9 (matrix metallopeptidase 9)
- Ptgdr (prostaglandin D receptor)
- Psmb9 (proteasome (prosome, macropain) subunit, beta type 9 (large multifunctional peptidase 2))
- Rigi (RNA sensor RIG-I)
- Rnasel (ribonuclease L (2', 5'-oligoisoadenylate synthetase-dependent))
- Myd88 (myeloid differentiation primary response gene 88)
- Fas (Fas cell surface death receptor)
- Ace2 (angiotensin converting enzyme 2)
- Cd59a (CD59a antigen)
- Dpp4 (dipeptidylpeptidase 4)
- Arhgef2 (Rho/Rac guanine nucleotide exchange factor 2)
- Igha (immunoglobulin heavy constant alpha)
- Atf2 (activating transcription factor 2)
- Ptx3 (pentraxin related gene)
- Ccr2 (C-C motif chemokine receptor 2)
- Adar (adenosine deaminase, RNA-specific)
- Kpna4 (karyopherin subunit alpha 4)
- Cd4 (CD4 antigen)
- Cimap2 (ciliary microtubule associated protein 2)
- Irf7 (interferon regulatory factor 7)
- Slamf1 (signaling lymphocytic activation molecule family member 1)
- Irf3 (interferon regulatory factor 3)
- Tlr3 (toll-like receptor 3)
- Serpine1 (serine (or cysteine) peptidase inhibitor, clade E, member 1)
- Sftpd (surfactant associated protein D)
- Nlrx1 (NLR family member X1)
- Trim35 (tripartite motif-containing 35)
- Sertad3 (SERTA domain containing 3)
- Il36g (interleukin 36G)
- Nlrp9b (NLR family, pyrin domain containing 9B)
- Zup1 (zinc finger containing ubiquitin peptidase 1)
- Ifih1 (interferon induced with helicase C domain 1)
- Lst1 (leukocyte specific transcript 1)
- Sarm1 (sterile alpha and HEAT/Armadillo motif containing 1)
- Gsdmd (gasdermin D)
- Cd8a (CD8 subunit alpha)
- Il34 (interleukin 34)
- Bpifa1 (BPI fold containing family A, member 1)
- Selenok (selenoprotein K)
- Sftpa1 (surfactant associated protein A1)
- Ppp1r14c (protein phosphatase 1, regulatory inhibitor subunit 14C)
- Cd207 (CD207 antigen)
- Cgas (cyclic GMP-AMP synthase)
- Egfr (epidermal growth factor receptor)
- Ncr1 (natural cytotoxicity triggering receptor 1)
- Socs4 (suppressor of cytokine signaling 4)
- Nlrp6 (NLR family, pyrin domain containing 6)
- Plat (plasminogen activator, tissue)
- Muc4 (mucin 4)
- Hcfc2 (host cell factor C2)
- Reg3g (regenerating islet-derived 3 gamma)
- Ticam1 (TIR domain containing adaptor molecule 1)
- Gt(ROSA)26Sor (gene trap ROSA 26, Philippe Soriano)
- Ccr5 (C-C motif chemokine receptor 5)
